# regulation of cell cycle

Organism: Danio rerio
Source: ZFIN single-gene phenotypes, by affected structure or process
Aspect: biological process

Any process that modulates the rate or extent of progression through the cell cycle.

Genes whose perturbation gives this phenotype (13):
- hdac1 (histone deacetylase 1): (disrupted) hdac1<s436/s436>; rw0405bTg; rw0410hTg/rw0410hTg ZDB-PUB-130408-7
- mdm2 (MDM2 proto-oncogene): (increased occurrence) TU + MO2-mdm2 ZDB-PUB-100119-13
- carm1 (coactivator associated arginine methyltransferase 1): (disrupted) WT + MO1-carm1 ZDB-PUB-111027-57; (increased occurrence) WT + MO1-carm1 ZDB-PUB-111027-57
- ssrp1a (structure specific recognition protein 1a): (disrupted) rw0405bTg; rw0410hTg + MO2-ssrp1a ZDB-PUB-130408-7
- cdc26 (cell division cycle 26 homolog): (increased duration) cdc26<s109/s109> (TL) ZDB-PUB-061227-18
- tert (telomerase reverse transcriptase): (increased occurrence) tert<hu3430/hu3430> (AB) ZDB-PUB-130201-19
- neurog1 (neurogenin 1): (delayed) neurog1<hi1059Tg/hi1059Tg>; sb1Tg ZDB-PUB-111019-15
- prmt5 (protein arginine methyltransferase 5): (increased occurrence) WT + MO1-prmt5 ZDB-PUB-111027-57; (disrupted) WT + MO1-prmt5 ZDB-PUB-111027-57
- cetn4 (centrin 4): (disrupted) WT + MO4-cetn4 ZDB-PUB-111207-3; (disrupted) WT + MO3-cetn4 ZDB-PUB-111207-3
- lin9 (lin-9 DREAM MuvB core complex component): (disrupted) AB/TU + MO1-lin9 ZDB-PUB-090318-10; (disrupted) AB/TU + MO2-lin9 ZDB-PUB-090318-10
- cdc16 (cell division cycle 16 homolog (S. cerevisiae)): (increased duration) cdc16<s517/s517> (TL) ZDB-PUB-061227-18
- nedd1 (NEDD1 gamma-tubulin ring complex targeting factor): (increased occurrence) WT + MO1-nedd1 + MO2-nedd1 ZDB-PUB-100223-12
- rab11fip4a (RAB11 family interacting protein 4 (class II) a): (disrupted) WT + MO1-rab11fip4a ZDB-PUB-060210-4

Further genes annotated to more specific terms (13):
aurka, cdc6, cdkn1a, cdt1, gmnn, gnl2, gnl3, gon4lb, h2af1al, mcm5, racgap1, ticrr, wdr36

Identifier: GO:0051726
Synonyms: cell cycle modulation; cell cycle regulation; control of cell cycle progression; modulation of cell cycle progression; regulation of cell cycle progression; regulation of progression through cell cycle
Parent terms: is a regulation of cellular process
Regulates: regulates cell cycle
Child terms with annotated genes: regulation of mitotic cell cycle (10); regulation of cell cycle process (6); negative regulation of cell cycle (5); positive regulation of cell cycle (1)
